Organism: Rattus norvegicus
Source: Gene Ontology annotations
Aspect: biological process
Evidence codes: IBA biological aspect of ancestor; IDA direct assay; IEA electronic annotation; IEP expression pattern; IMP mutant phenotype; ISO sequence orthology; ISS sequence or structural similarity

Genes annotated directly (15):
- Umod (uromodulin): acts upstream of or within, ISO | involved in, ISS; ISO
- Defb1 (defensin beta 1): involved in, ISS; IBA; ISO
- Dmbt1 (deleted in malignant brain tumors 1): involved in, ISS; IBA; ISO
- Mr1 (major histocompatibility complex, class I-related): acts upstream of or within, ISO | involved in, ISO
- Nos2 (nitric oxide synthase 2): involved in, IEP PMID:16865779
- Defa3 (defensin alpha 3): acts upstream of or within, ISO | involved in, IBA
- Cst11 (cystatin 11): involved in, IEA; ISS; IBA; ISO
- Lbp (lipopolysaccharide binding protein): acts upstream of or within, ISO | involved in, IBA; ISO
- Rnase6 (ribonuclease A family member 6): involved in, IBA; ISO
- Trem2 (triggering receptor expressed on myeloid cells 2): acts upstream of or within positive effect, ISO
- Lyz2 (lysozyme 2): involved in, IMP PMID:2840982; IBA; ISO
- Camp (cathelicidin antimicrobial peptide): acts upstream of or within, ISO | involved in, IMP PMID:19879657; IBA; ISO
- Lypd8 (Ly6/Plaur domain containing 8): involved in, IBA; ISO
- Tlr4 (toll-like receptor 4): acts upstream of or within, ISO | involved in, IBA
- Defa5 (defensin alpha 5): involved in, IBA; ISO

Genes annotated directly: involved in, IBA (18):
- Bpi (bactericidal/permeability-increasing protein)
- Defa24 (defensin alpha 24)
- Defa31 (defensin alpha 31)
- Defa6 (defensin alpha 6)
- Defa8 (defensin alpha 8)
- Defa9 (defensin alpha 9)
- Defal1 (defensin alpha-like 1)
- Defb10 (defensin beta 10)
- Defb11 (defensin beta 11)
- Defb37 (defensin beta 37)
- Defb38 (defensin beta 38)
- Defb39 (defensin beta 39)
- Defb9 (defensin beta 9)
- Lalba (lactalbumin, alpha)
- Lyc2 (lysozyme C type 2)
- Np4 (defensin NP-4 precursor)
- Ratnp-3b (defensin rat NP-3 precursor)
- RGD1306474 (similar to RIKEN cDNA 9530003J23)

Genes annotated directly: involved in, ISO (15):
Adgrb1, Casp1, Defb14, Defb20, Defb21, Defb44, Defb5, Gsdmd, Il17a, Irgm, Lce3e, Optn, Serpine1, Tfeb, Tslp

Genes annotated directly: acts upstream of or within, ISO (10):
Cd160, Cd4, Defb105a, Defb105b, Il22ra1, Mmp7, Peli3, Slc11a1, Tnfrsf14, Tusc2

Genes annotated directly: involved in, IEA; ISO (11):
Aqp1, Drosha, Il12b, Il17f, Il23a, Nfkbiz, Nod1, Prkd1, Pycard, Reg3g, Ssc5d

Genes annotated directly: involved in, ISS; ISO (8):
- Chga (chromogranin A)
- Ctsg (cathepsin G)
- Defb4 (defensin beta 4)
- Hmgb2 (high mobility group box 2)
- Hmgb2l1 (high mobility group box 2-like 1)
- Hmgb2l2 (high mobility group box 2 like 2)
- Mpeg1 (macrophage expressed 1)
- Reg3b (regenerating family member 3 beta)

Genes annotated directly: involved in, IEA (5):
Bpifc, Defb24, Rarres2, Romo1, Tlr9

Shown not to apply (2):
- Rnase2 (ribonuclease A family member 2): involved in, ISO
- Lyzl4 (lysozyme-like 4): involved in, IDA PMID:22110709

Further genes annotated to more specific terms (4):
Dao, Elane, Trem1, Trem3

GO term: defense response to Gram-negative bacterium
Reactions triggered in response to the presence of a Gram-negative bacterium that act to protect the cell or organism.
Identifier: GO:0050829
Synonyms: defence response to Gram-negative bacteria; defence response to Gram-negative bacterium; defense response to Gram-negative bacteria
Parent terms: is a defense response to bacterium
Child terms with annotated genes: biosynthetic process of antibacterial peptides active against Gram-negative bacteria (1); neutrophil-mediated killing of gram-negative bacterium (5)
